Organism: Schizosaccharomyces pombe
Source: PomBase single-locus phenotype annotations

Genes whose perturbation gives this phenotype (1):
- fim1 (fimbrin): fim1delta (deletion, microscopy) PMID:20705471

Phenotype: polarized actin cortical patch localization during vegetative growth
A physical cellular phenotype observed in the vegetative growth phase of the life cycle in which actin cortical patches are localized more towards the end of the cell, with fewer patches in the lateral cortex, than normal.
Identifier: FYPO:0006092
Synonyms: polarised actin cortical patch localisation during vegetative growth; polarized actin patch localization during vegetative growth; polarized F-actin patch localization during vegetative growth
Parent terms: is a mislocalized actin cortical patches during vegetative growth
